microRNA set: RP11-388M20.1
Species: Homo sapiens
Database: miEAA, NPInter mature

microRNAs (1):
- hsa-miR-106a-3p
